# PMC5835320 F7

Organism: Homo sapiens
Source: Enrichr library PFOCR Pathways 2023
Set type: genes read from a pathway figure of a published paper
Resource: https://pfocr.wikipathways.org/

Genes (42):
- MYC (MYC proto-oncogene, bHLH transcription factor)
- CPD (carboxypeptidase D)
- SH3BP2 (SH3 domain binding protein 2)
- GCA (grancalcin)
- CMTM4 (CKLF like MARVEL transmembrane domain containing 4)
- BACH2 (BACH transcriptional regulator 2)
- NXN (nucleoredoxin)
- EPB41L1 (erythrocyte membrane protein band 4.1 like 1)
- AURKB (aurora kinase B)
- IGFBP1 (insulin like growth factor binding protein 1)
- COASY (Coenzyme A synthase)
- CDS2 (CDP-diacylglycerol synthase 2)
- EGFR (epidermal growth factor receptor)
- BTN2A1 (butyrophilin subfamily 2 member A1)
- SF3A1 (splicing factor 3a subunit 1)
- ACAA2 (acetyl-CoA acyltransferase 2)
- ID1 (inhibitor of DNA binding 1)
- CP (ceruloplasmin)
- IKZF1 (IKAROS family zinc finger 1)
- SDC1 (syndecan 1)
- MET (MET proto-oncogene, receptor tyrosine kinase)
- ACTR2 (actin related protein 2)
- NDC80 (NDC80 kinetochore complex component)
- ARHGAP19 (Rho GTPase activating protein 19)
- TCF7L2 (transcription factor 7 like 2)
- PRR3 (proline rich 3)
- TCF19 (transcription factor 19)
- PKP3 (plakophilin 3)
- IRF2 (interferon regulatory factor 2)
- ABLIM1 (actin binding LIM protein 1)
- ANXA3 (annexin A3)
- DNAJC8 (DnaJ heat shock protein family (Hsp40) member C8)
- ATAT1 (alpha tubulin acetyltransferase 1)
- RYR3 (ryanodine receptor 3)
- RBBP4 (RB binding protein 4, chromatin remodeling factor)
- ABCC2 (ATP binding cassette subfamily C member 2)
- CNTRL (centriolin)
- MRPL37 (mitochondrial ribosomal protein L37)
- NFKB1 (nuclear factor kappa B subunit 1)
- ASAP2 (ArfGAP with SH3 domain, ankyrin repeat and PH domain 2)
- GULP1 (GULP PTB domain containing engulfment adaptor 1)
- SPDEF (SAM pointed domain containing ETS transcription factor)

Study: PMC5835320
